microRNA set: regulation of programmed cell death
Species: Homo sapiens
Database: miEAA, miRPathDB GO Biological process mature

microRNAs (129):
- hsa-miR-203a-3p
- hsa-miR-6805-5p
- hsa-miR-29b-1-5p
- hsa-miR-3191-5p
- hsa-miR-185-5p
- hsa-miR-34c-5p
- hsa-miR-21-5p
- hsa-miR-135a-5p
- hsa-miR-124-3p
- hsa-miR-424-5p
- hsa-miR-33a-5p
- hsa-miR-218-5p
- hsa-miR-130a-3p
- hsa-miR-18a-5p
- hsa-miR-128-3p
- hsa-miR-222-3p
- hsa-miR-223-3p
- hsa-miR-625-3p
- hsa-miR-155-5p
- hsa-miR-224-5p
- hsa-miR-127-3p
- hsa-miR-935
- hsa-miR-98-5p
- hsa-miR-30a-3p
- hsa-miR-214-3p
- hsa-miR-92a-3p
- hsa-miR-497-5p
- hsa-miR-106a-5p
- hsa-miR-708-5p
- hsa-miR-29a-3p
- hsa-miR-133a-3p
- hsa-miR-200c-3p
- hsa-miR-133b
- hsa-miR-1-3p
- hsa-miR-30c-5p
- hsa-miR-301b-3p
- hsa-miR-24-3p
- hsa-miR-4278
- hsa-miR-302a-5p
- hsa-miR-6732-5p
- hsa-miR-9-5p
- hsa-miR-23b-3p
- hsa-miR-29c-3p
- hsa-miR-543
- hsa-miR-16-5p
- hsa-miR-27a-3p
- hsa-miR-423-5p
- hsa-miR-29b-3p
- hsa-miR-518c-3p
- hsa-miR-200b-3p
- hsa-miR-148a-3p
- hsa-miR-6740-5p
- hsa-miR-296-3p
- hsa-miR-3134
- hsa-miR-30b-5p
- hsa-miR-181a-5p
- hsa-miR-17-5p
- hsa-miR-183-5p
- hsa-miR-198
- hsa-miR-1181
- hsa-miR-196b-3p
- hsa-miR-184
- hsa-miR-153-3p
- hsa-miR-195-5p
- hsa-miR-20b-5p
- hsa-miR-451a
- hsa-miR-139-5p
- hsa-miR-27b-3p
- hsa-miR-331-3p
- hsa-miR-33b-5p
- hsa-miR-30e-3p
- hsa-miR-193b-3p
- hsa-miR-378a-3p
- hsa-miR-206
- hsa-miR-1471
- hsa-miR-26a-5p
- hsa-miR-1469
- hsa-miR-125b-5p
- hsa-miR-4720-3p
- hsa-miR-3175
- hsa-miR-125b-1-3p
- hsa-miR-15b-5p
- hsa-miR-5003-5p
- hsa-miR-301a-5p
- hsa-miR-34a-5p
- hsa-miR-145-5p
- hsa-miR-148b-3p
- hsa-miR-9-3p
- hsa-miR-6826-5p
- hsa-miR-495-3p
- hsa-miR-125a-5p
- hsa-miR-376c-3p
- hsa-miR-146a-5p
- hsa-miR-138-5p
- hsa-miR-205-5p
- hsa-miR-30a-5p
- hsa-miR-130b-3p
- hsa-miR-210-3p
- hsa-miR-96-5p
- hsa-miR-152-3p
- hsa-miR-191-5p
- hsa-miR-92a-2-5p
- hsa-miR-19a-3p
- hsa-miR-181b-5p
- hsa-miR-221-3p
- hsa-miR-128-1-5p
- hsa-let-7c-5p
- hsa-miR-15a-5p
- hsa-miR-193a-3p
- hsa-miR-422a
- hsa-miR-4804-3p
- hsa-miR-204-5p
- hsa-let-7g-3p
- hsa-miR-141-3p
- hsa-miR-182-5p
- hsa-miR-744-5p
- hsa-miR-34a-3p
- hsa-miR-22-3p
- hsa-miR-663a
- hsa-miR-126-3p
- hsa-miR-429
- hsa-miR-20a-5p
- hsa-miR-199a-5p
- hsa-miR-140-5p
- hsa-miR-100-5p
- hsa-miR-200a-3p
- hsa-miR-92a-1-5p
- hsa-miR-23a-3p
- hsa-miR-505-5p
